# congestive heart failure

Organism: Mus musculus
Source: Mouse Genome Informatics, Mammalian Phenotype annotations of single-gene genotypes

cardiac output is insufficient to supply blood throughout the body, resulting in the accumulation of fluid in the lungs and other body tissues; it is related mainly to salt and water retention in the tissues rather than directly to reduced blood flow; blood pools in the veins (vascular congestion) because the heart does not pump efficiently enough to allow it to return

Genes whose perturbation gives this phenotype (63):
- Egln1 (egl-9 family hypoxia-inducible factor 1): Egln1<tm1Fong>/Egln1<tm1Fong> PMID:16966370
- Lmna (lamin A): Lmna<tm2.1Gbon>/Lmna<+> PMID:23575224
- Rxra (retinoid X receptor alpha): Rxra<tm1Rev>/Rxra<tm1Rev> PMID:7638202; Rxra<tm1.1Krc>/Rxra<tm1.1Krc> PMID:9550726
- Cav1 (caveolin 1, caveolae protein): Cav1<tm1Mls>/Cav1<tm1Mls> PMID:14690422
- Npr1 (natriuretic peptide receptor 1): Npr1<tm1Mae>/Npr1<tm1Mae> PMID:9405681; Npr1<tm1Mae>/Npr1<tm1Mae> PMID:15769452; Npr1<tm1Mae>/Npr1<+> PMID:15769452
- Hey2 (hairy/enhancer-of-split related with YRPW motif 2): Hey2<tm1Kkb>/Hey2<tm1Kkb> PMID:15297376
- Epas1 (endothelial PAS domain protein 1): Epas1<tm1Rus>/Epas1<tm1Rus> PMID:9808618
- Hand2 (heart and neural crest derivatives expressed 2): Hand2<tm1Dsr>/Hand2<tm1Dsr> PMID:9671575; Hand2<tm1Dsr>/Hand2<tm1Dsr> PMID:9171826
- Rb1cc1 (RB1-inducible coiled-coil 1): Rb1cc1<tm1.2Guan>/Rb1cc1<tm1.2Guan> PMID:17015619
- Aldh2 (aldehyde dehydrogenase 2, mitochondrial): Aldh2<tm1Dmro>/Aldh2<+> PMID:29677191
- Ppp1r13l (protein phosphatase 1, regulatory subunit 13 like): Ppp1r13l<wa3-J>/Ppp1r13l<wa3-J>
- Mrtfb (myocardin related transcription factor B): Mrtfb<Gt(RRJ478)Byg>/Mrtfb<Gt(RRJ478)Byg> PMID:15951419
- E2f3 (E2F transcription factor 3): E2f3<tm1Lees>/E2f3<tm1Lees> PMID:11909960
- Map3k1 (mitogen-activated protein kinase kinase kinase 1): Map3k1<tm1Glj>/Map3k1<tm1Glj> PMID:12122119
- Myh10 (myosin, heavy polypeptide 10, non-muscle): Myh10<tm2Rsad>/Myh10<tm2Rsad> PMID:9356462; Myh10<tm3.1Rsad>/Myh10<tm3.1Rsad> PMID:24825879
- Hspb7 (heat shock protein family B (small) member 7): Hspb7<tm1.2Chen>/Hspb7<tm1.2Chen> PMID:29078393
- Ace2 (angiotensin converting enzyme 2): Ace2<tm1Pngr>/Y PMID:17499227; Ace2<tm1Hira>/Y PMID:16505206
- Tfap2b (transcription factor AP-2 beta): Tfap2b<tm1Rbu>/Tfap2b<tm1Rbu> PMID:21829553
- Scn5a (sodium channel, voltage-gated, type V, alpha): Scn5a<tm1.1Iba>/Scn5a<+> PMID:30144447
- Atp2a2 (ATPase, Ca++ transporting, cardiac muscle, slow twitch 2): Atp2a2<tm1Ges>/Atp2a2<+> PMID:14630633
- Tnni3 (troponin I, cardiac 3): Tnni3<tm1Jww>/Tnni3<tm1Jww> PMID:9915769
- Epha3 (Eph receptor A3): Epha3<tm1Abn>/Epha3<tm1Abn> PMID:14585969
- Des (desmin): Des<tm1Cap>/Des<tm1Cap> PMID:10591032
- Tcap (titin-cap): Tcap<tm1Rnk>/Tcap<tm1Rnk> PMID:21799151
- Mgrn1 (mahogunin, ring finger 1): Mgrn1<md-nc>/Mgrn1<md-nc> PMID:17075880; Mgrn1<md-2J>/Mgrn1<md-2J> PMID:17075880
- Ptger4 (prostaglandin E receptor 4 (subtype EP4)): Ptger4<tm1Sna>/Ptger4<tm1Sna> PMID:9600059
- Trex1 (three prime repair exonuclease 1): Trex1<tm1.1Fwpe>/Trex1<tm1.1Fwpe> PMID:25848017
- Ppp3r1 (protein phosphatase 3, regulatory subunit B, alpha isoform (calcineurin B, type I)): Ppp3r1<tm1.1Jhon>/Ppp3r1<tm1.1Jhon> PMID:32882262
- Casz1 (castor zinc finger 1): Casz1<Gt(CJ0565)Wtsi>/Casz1<Gt(CJ0565)Wtsi> PMID:25190801
- Sox9 (SRY (sex determining region Y)-box 9): Sox9<tm2.1Crm>/Sox9<tm2.1Crm> PMID:15056615
- Terc (telomerase RNA component): Terc<tm1Rdp>/Terc<tm1Rdp> PMID:12505991
- Ppargc1a (peroxisome proliferative activated receptor, gamma, coactivator 1 alpha): Ppargc1a<tm1Brsp>/Ppargc1a<tm1Brsp> PMID:16775082
- Cacna1c (calcium channel, voltage-dependent, L type, alpha 1C subunit): Cacna1c<tm1Itl>/Cacna1c<tm1Itl> PMID:21216955
- Pdgfb (platelet derived growth factor subunit B): Pdgfb<tm1Cbet>/Pdgfb<tm1Cbet> PMID:7958863
- Csrp3 (cysteine and glycine-rich protein 3): Csrp3<tm1Crni>/Csrp3<tm1Crni> PMID:11087268
- Zfpm2 (zinc finger protein, multitype 2): Zfpm2<tm1Sho>/Zfpm2<tm1Sho> PMID:10892744; Zfpm2<tm1Jml>/Zfpm2<tm1Jml> PMID:10888889
- Mycn (Mycn proto-oncogene, bHLH transcription factor): Mycn<tm1Jrt>/Mycn<tm1Par> PMID:8287798
- Tll1 (tolloid-like): Tll1<tm1Dgr>/Tll1<tm1Dgr> PMID:10331975
- Lmod2 (leiomodin 2 (cardiac)): Lmod2<Tn(pb-Act-RFP)1.1Zhu>/Lmod2<Tn(pb-Act-RFP)1.1Zhu> PMID:27274810
- Fkbp1a (FK506 binding protein 1a): Fkbp1a<tm1Zuk>/Fkbp1a<tm1Zuk> PMID:9461216
- Med30 (mediator complex subunit 30): Med30<m1Btlr>/Med30<m1Btlr>
- Myh7 (myosin, heavy polypeptide 7, cardiac muscle, beta): Myh7<em1Dsr>/Myh7<em1Dsr> PMID:31147515
- Xiap (X-linked inhibitor of apoptosis): Xiap<tm1Vdr>/Xiap<tm1Vdr> PMID:22327219
- Atpaf1 (ATP synthase mitochondrial F1 complex assembly factor 1): Atpaf1<em1Cya>/Atpaf1<em1Cya> PMID:34375736
- Ube4b (ubiquitination factor E4B): Ube4b<tm1Kei>/Ube4b<tm1Kei> PMID:16314518
- Mir22 (microRNA 22): Mir22<tm1.1Arod>/Mir22<tm1.1Arod>
- Myl2 (myosin, light polypeptide 2, regulatory, cardiac, slow): Myl2<tm2.1Chen>/Myl2<tm2.1Chen> PMID:22426213
- Gyg1 (glycogenin 1): Gyg1<tm1a(KOMP)Wtsi>/Gyg1<tm1a(KOMP)Wtsi> PMID:28683291
- Idua (iduronidase, alpha-L): Idua<tm1Clk>/Idua<tm1Clk> PMID:9660052
- Adipoq (adiponectin, C1Q and collagen domain containing): Adipoq<tm1Ish>/Adipoq<tm1Ish> PMID:15907819
- Igf2r (insulin-like growth factor 2 receptor): Igf2r<tm2Arge>/Igf2r<+> PMID:8806828; Igf2r<tm1Arge>/Igf2r<+> PMID:8806828; Igf2r<tm2Arge>/Igf2r<tm2Arge> PMID:8806828; 1 more
- Hpgd (hydroxyprostaglandin dehydrogenase 15 (NAD)): Hpgd<tm1Bhk>/Hpgd<tm1Bhk> PMID:11821873
- Kdr (kinase insert domain protein receptor): Kdr<tm1Jrt>/Kdr<tm1Jrt> PMID:7596435
- Dnm1l (dynamin 1-like): Dnm1l<Py>/Dnm1l<+> PMID:20585624
- Pnpla2 (patatin-like phospholipase domain containing 2): Pnpla2<tm1Rze>/Pnpla2<tm1Rze> PMID:16675698
- Mylk3 (myosin light chain kinase 3): Mylk3<tm1.1Hkas>/Mylk3<tm1.1Hkas> PMID:23095280
- Klf3 (Kruppel-like transcription factor 3 (basic)): Klf3<m1Cmhd>/Klf3<+> PMID:23874215
- Timp3 (tissue inhibitor of metalloproteinase 3): Timp3<tm1Rkho>/Timp3<tm1Rkho> PMID:16037568
- Pcnt (pericentrin (kendrin)): Pcnt<Gt(RRU388)Byg>/Pcnt<Gt(RRU388)Byg> PMID:25220058
- vsd: vsd/vsd PMID:15548583
- Mb (myoglobin): Mb<tm1Wlm>/Mb<tm1Wlm> PMID:11304494; Mb<tm1Wlm>/Mb<+> PMID:11304494
- Cap2 (cyclase associated actin cytoskeleton regulatory protein 2): Cap2<tm1a(EUCOMM)Wtsi>/Cap2<tm1a(EUCOMM)Wtsi> PMID:26616005
- Pax3 (paired box 3): Pax3<tm1(FOXO1A)Gcg>/Pax3<+> PMID:12242297

Identifier: MP:0006138
Parent terms: is a abnormal cardiovascular system physiology
